# GNF-PF-4227

Organism: Homo sapiens
Source: DGIdb

Targets (5):
- PLK1 (polo like kinase 1): DTC
- TRHR (thyrotropin releasing hormone receptor): DTC
- GMNN (geminin DNA replication inhibitor): DTC
- MAPT (microtubule associated protein tau): DTC
- TSG101 (tumor susceptibility 101): DTC
